Organism: Sus scrofa
Source: Gene Ontology annotations
Aspect: biological process
Evidence codes: IEA electronic annotation; ISS sequence or structural similarity

Genes annotated directly (3):
- HMGB1 (high mobility group box 1): involved in, ISS
- RSAD2 (radical S-adenosyl methionine domain containing 2): involved in, IEA; ISS
- TLR9 (toll like receptor 9): involved in, ISS; IEA

Genes annotated directly: involved in, IEA (10):
- ADCY7 (adenylate cyclase 7)
- MSR1 (macrophage scavenger receptor 1)
- PTPN22 (protein tyrosine phosphatase non-receptor type 22)
- RTN4 (reticulon 4)
- SLC15A4 (solute carrier family 15 member 4)
- SYK (spleen associated tyrosine kinase)
- TASL (TLR adaptor interacting with endolysosomal SLC15A4)
- TLR7 (toll like receptor 7)
- TLR8 (toll like receptor 8)
- ZDHHC3 (zinc finger DHHC-type palmitoyltransferase 3)

GO term: positive regulation of toll-like receptor 9 signaling pathway
Any process that activates or increases the frequency, rate, or extent of toll-like receptor 9 signaling pathway.
Identifier: GO:0034165
Synonyms: positive regulation of TLR9 signaling pathway; positive regulation of toll-like receptor 9 signalling pathway
Parent terms: is a regulation of toll-like receptor 9 signaling pathway; is a positive regulation of pattern recognition receptor signaling pathway; is a positive regulation of intracellular signal transduction
Regulates: positively regulates toll-like receptor 9 signaling pathway
